Hypoplasia of the semicircular canal
Homo sapiens, Human Phenotype Ontology gene annotations

Underdevelopment of the semicircular canal.

Identifier: HP:0011382
Synonyms: Small semicircular canal
Parent terms: is a Abnormal semicircular canal morphology

Genes with this phenotype in their diseases (4):
- CHD7 (chromodomain helicase DNA binding protein 7): CHARGE syndrome (ORPHA:138, very frequent)
- FOXP2 (forkhead box P2): 7q31 microdeletion syndrome (ORPHA:251061, occasional)
- SEMA3E (semaphorin 3E): CHARGE syndrome (ORPHA:138, very frequent)
- SOX10 (SRY-box transcription factor 10): Waardenburg syndrome type 2E (OMIM:611584); PCWH syndrome (OMIM:609136)
